Therapeutic Target Database, patented-recorded target

Drugs by highest clinical status
Patented: Peptide analog 39 (inhibitor); PMID29865878-Compound-53 (inhibitor); PMID29865878-Compound-55 (inhibitor); PMID29865878-Compound-46 (inhibitor); PMID29865878-Compound-48 (inhibitor); PMID29865878-Compound-51 (inhibitor); PMID29865878-Compound-49 (inhibitor); Peptide analog 41 (inhibitor); Peptide analog 21 (inhibitor); Peptide analog 23 (inhibitor)

Function: Component of the 20S core proteasome complex involved in the proteolytic degradation of most intracellular proteins. This complex plays numerous essential roles within the cell by associating with different regulatory particles. Associated with two 19S regulatory particles, forms the 26S proteasome and thus participates in the ATP-dependent degradation of ubiquitinated proteins. The 26S proteasome plays a key role in the maintenance of protein homeostasis by removing misfolded or damaged proteins that could impair cellular functions, and by removing proteins whose functions are no longer required. Associated with the PA200 or PA28, the 20S proteasome mediates ubiquitin-independent protein degradation. This type of proteolysis is required in several pathways including spermatogenesis (20S-PA200 complex) or generation of a subset of MHC class I-presented antigenic peptides (20S-PA28 complex). Within the 20S core complex, PSMB6 displays a peptidylglutamyl-hydrolizing activity also termed postacidic or caspase-like activity, meaning that the peptides bond hydrolysis occurs directly after acidic residues.
EC number: EC 3.4.25.1
Class: Peptidase
Synonyms: Proteasome subunit beta type-6; Proteasome subunit Y; Proteasome delta chain; Multicatalytic endopeptidase complex delta chain; Macropain delta chain; LMPY
Gene: PSMB6
Target: Proteasome beta-1 (PS beta-1)
